basement membrane laminin level phenotype
Caenorhabditis elegans, WormBase phenotype annotations

Animals exhibit variations in the amount of laminin in basement membranes, compared to control animals.

Identifier: WBPhenotype:0002578
Synonyms: basement membrane laminin level abnormal; basement membrane laminin level variant
Parent terms: is a basement membrane composition phenotype

Genes whose perturbation gives this phenotype (3):
- pat-3 (Integrin beta pat-3): (RNAi) WBPaper00057139
- ina-1 (Integrin alpha ina-1): (RNAi) WBPaper00057139
- pat-2 (Integrin alpha pat-2): (RNAi) WBPaper00057139
